# GMIP

Organism: Homo sapiens
Source: Harmonizome dataset NURSA Protein-Protein Interactions
Set type: interacting protein
Association: protein-protein associations by co-occurrence of proteins in complexes recovered using IP-MS
Measurement: protein complex by immuno-precipitation followed by mass spectrometry

GEM interacting protein. This gene encodes a member of the ARHGAP family of Rho/Rac/Cdc42-like GTPase activating proteins. The encoded protein interacts with the Ras-related protein Gem through its N-terminal domain. Separately, it interacts with RhoA through a RhoGAP domain, and stimulates RhoA-dependent GTPase activity. Alternative splicing results in multiple transcript variants. [provided by RefSeq, Jan 2014] (NCBI Entrez Gene Database, 51291)

Genes (1):
- VAC14 (VAC14 component of PIKFYVE complex)

Link: http://www.ncbi.nlm.nih.gov/gene/51291
